Organism: Xenopus laevis
Source: Alliance of Genome Resources disease annotations
Evidence codes: IEA electronic annotation

Associated genes (2):
- serpinf1.L (serpin peptidase inhibitor, clade F (alpha-2 antiplasmin, pigment epithelium derived factor), member 1 L homeolog): marker via orthology, IEA based on SERPINF1 (Hsa)
- itga2.L (integrin subunit alpha 2 L homeolog): implicated via orthology, IEA based on ITGA2 (Hsa)

Disease: venous tributary occlusion of retina
An obstruction occurring within any of the branches of the central retinal vein.
Identifier: DOID:13514
Synonyms: branch retinal occlusion; Branch Retinal Vein Occlusion; Branch retinal vein thrombosis; BRVO; BRVT; BVO
Parent terms: is a retinal vein occlusion; is a retinal vascular occlusion
